Set: protein acetylation (GO:0006473)
Species: Caenorhabditis elegans
Database: WormEnrichr library GO Biological Process GeneRIF
Set type: genes linked to the term through PubMed papers that mention both

Genes (11):
hcp-3, kal-1, coel-1, htas-1, blmp-1, natc-1, knl-2, hst-3.1, daf-16, hst-3.2, lin-53
